Buruli ulcer disease
Rattus norvegicus, Rat Genome Database disease ontology annotations

A primary bacterial infectious disease that results in infection located in skin or located in subcutaneous tissue, has material basis in Mycobacterium ulcerans, which could be transmitted by insects. The bacterium produces a toxin, named mycolactone, which causes subcutaneous fat necrosis and inhibits an immune response. The infection has symptom nodule, which is a painless, mobile swelling in the skin.

Identifier: DOID:0050456
Synonyms: Bairnsdale ulcer; Buruli ulcer; Buruli ulcer diseases; BURULI ULCER, SUSCEPTIBILITY TO; Daintree ulcer; Mossman ulcer
Parent terms: is a primary bacterial infectious disease; is a chronic ulcer of skin; is a Nontuberculous Mycobacterium Infections
Evidence codes: ISO sequence orthology

Genes annotated directly (1):
- Slc11a1 (solute carrier family 11 member 1): ISO from CTD; ISO from ClinVar PMID:25741868 | susceptibility, ISO from OMIM
